# cellular response to brain-derived neurotrophic factor stimulus

Organism: Danio rerio
Source: Gene Ontology annotations
Aspect: biological process
Evidence codes: IBA biological aspect of ancestor

A process that results in a change in state or activity of a cell (in terms of movement, secretion, enzyme production, gene expression, etc.) as a result of a brain-derived neurotrophic factor stimulus.

Genes annotated directly (1):
- ntrk2b (neurotrophic tyrosine kinase, receptor, type 2b): involved in, IBA

Identifier: GO:1990416
Synonyms: cellular response to BDNF stimulus
Parent terms: is a cellular response to nerve growth factor stimulus
